Schmidt-Lanterman incisure
Homo sapiens, Gene Ontology annotations

Regions within compact myelin in which the cytoplasmic faces of the enveloping myelin sheath are not tightly juxtaposed, and include cytoplasm from the cell responsible for making the myelin. Schmidt-Lanterman incisures occur in the compact myelin internode, while lateral loops are analogous structures found in the paranodal region adjacent to the nodes of Ranvier.

Identifier: GO:0043220
Synonyms: Schmidt-Lanterman cleft
Parent terms: is a cellular anatomical structure; part of compact myelin
Aspect: cellular component
Evidence codes: IBA biological aspect of ancestor; IEA electronic annotation; ISS sequence or structural similarity

Genes annotated directly (3):
- PTEN (phosphatase and tensin homolog): located in, ISS
- SIRT2 (sirtuin 2): located in, ISS; IEA
- NCMAP (non-compact myelin associated protein): is active in, IBA | located in, IEA; ISS

Genes annotated directly: located in, IEA (9):
- MAG (myelin associated glycoprotein)
- MPDZ (multiple PDZ domain crumbs cell polarity complex component)
- CLDN19 (claudin 19)
- ANXA2 (annexin A2)
- JAM3 (junctional adhesion molecule 3)
- CLDN5 (claudin 5)
- PALS1 (protein associated with LIN7 1, MAGUK p55 family member)
- PRKCI (protein kinase C iota)
- MARVELD2 (MARVEL domain containing 2)
